Abnormality of the pancreas
Homo sapiens, Human Phenotype Ontology gene annotations

An abnormality of the pancreas.

Identifier: HP:0001732
Parent terms: is a Abnormality of the abdominal organs
Child terms with annotated genes: Neoplasm of the pancreas (87); Abnormal pancreas morphology (110); Abnormality of pancreas physiology (195)
Further genes annotated only to more specific terms: 324

Genes with this phenotype in their diseases (17):
- ABCB11 (ATP binding cassette subfamily B member 11): Intrahepatic cholestasis of pregnancy (ORPHA:69665, very rare)
- ABCB4 (ATP binding cassette subfamily B member 4): Intrahepatic cholestasis of pregnancy (ORPHA:69665, very rare)
- ALG8 (ALG8 alpha-1,3-glucosyltransferase): Isolated polycystic liver disease (ORPHA:2924, occasional)
- ATP8B1 (ATPase phospholipid transporting 8B1): Intrahepatic cholestasis of pregnancy (ORPHA:69665, very rare)
- FGFR2 (fibroblast growth factor receptor 2): Cutis gyrata-acanthosis nigricans-craniosynostosis syndrome (ORPHA:1555, very frequent)
- HOXD13 (homeobox D13): VACTERL/VATER association (ORPHA:887, occasional)
- LRP5 (LDL receptor related protein 5): Isolated polycystic liver disease (ORPHA:2924, occasional)
- MYC (MYC proto-oncogene, bHLH transcription factor): Burkitt lymphoma (ORPHA:543, occasional)
- NPHP3 (nephrocystin 3): NPHP3-related Meckel-like syndrome (ORPHA:3032, frequent)
- NR1H4 (nuclear receptor subfamily 1 group H member 4): Intrahepatic cholestasis of pregnancy (ORPHA:69665, very rare)
- OFD1 (OFD1 centriole and centriolar satellite protein): Orofaciodigital syndrome type 1 (ORPHA:2750, occasional)
- PRKCSH (PRKCSH beta subunit of glucosidase II): Isolated polycystic liver disease (ORPHA:2924, occasional)
- RMRP (RNA component of mitochondrial RNA processing endoribonuclease): Cartilage-hair hypoplasia (ORPHA:175, very frequent)
- SEC63 (SEC63 protein translocation regulator): Isolated polycystic liver disease (ORPHA:2924, occasional)
- SKIC3 (SKI3 subunit of superkiller complex): trichohepatoenteric syndrome 1 (OMIM:222470)
- TF (transferrin): Congenital atransferrinemia (ORPHA:1195, occasional)
- UBR1 (ubiquitin protein ligase E3 component n-recognin 1): Johanson-Blizzard syndrome (ORPHA:2315, very frequent)
